Organism: Homo sapiens
Source: PathWhiz, Enrichment Map gene sets

Genes (22):
PRKCA PLCG1 STAT5B GRB2 HRAS GHR MAP2K1 RPS6KA1 INSR PTPN6 JAK2 SOS1 INS MAPK1 GH1 MAPK3 SLC2A4 STAT5A RAF1 IRS1 SHC1 SOCS1

Pathway: Growth Hormone Signaling Pathway
Identifier: PW064811
